CellMarker 2024
Organism: Homo sapiens
Source: Enrichr
Each entry lists marker genes of a cell type.

SOX2, CXCR4, NEUROG1, EZH2, HES6, NEUROD1 (Globose Basal Cell Olfactory Neuroepithelium Human)
SPINK4, MUC2, ZG16, FFAR4, TFF3, CLCA1, TFF1, MUC4 (Goblet Cell Colon Human)
FCGR3A, FCGR2A, AZU1, MPO, PRTN3, CD33, FUT4, S100A8 (Granulocyte Undefined Human)
CDH5, CDH1, KDR, PECAM1, PROM1, CD34, EPHB4 (Hemangioblast Germ Human)
PTPRC, KIT, IL3RA, PECAM1, THY1, CD34 (Hematopoietic Cell Fetal Liver Human)
PTPRC, KIT, IL3RA, THY1, CD34 (Hematopoietic Precursor Cell Fetal Liver Human)
EMCN, SPINK2, ITGA4, PROCR, RAB27B, THY1, CD34 (Hematopoietic Stem Cell Embryo Human)
GSTM3, LRRC75A, BCL11A, AVP, GATA2 (Hematopoietic Stem Cell Spleen Human)
ASS1, FBF1, HP, ASGR1, APOE, CYP2E1, F3, PCK1 (Hepatic Cell Liver Human)
EPCAM, JAG1, KRT19, TACSTD2, SOX9 (Hepatic Progenitor Cell Liver Human)
PDGFRB, FRZB, HLX, PDGFRA, GMNN, LHX2 (Hepatic Stellate Cell Liver Human)
FXYD1, GJB1, GARS1, RNMT, HNF4A, NR1H2, PPARG (Hepatocyte Fetal Liver Human)
P2RY13, P2RY12, CX3CR1, GPR183, GPR34 (Homeostatic Microglial Cell Brain Human)
SCIN, MEF2C, S100A1, CRISPLD1, IBSP, COL10A1, WWP2, PLCG2 (Hypertrophic Chondrocyte Articular Cartilage Human)
GZMK, GZMA, IFNG, CD40LG, CD69, GZMH (IL7R T Helper Cell Bile Duct Human)
POSTN, SPARC, RUNX1, FSTL1, PPIC, CTHRC1, FBN1 (Idiopathic Pulmonary Fibrosis Myofibroblast Undefined Human)
CD79A, CD83, MME, HLA-DPA1, HLA-DRA, HLA-DRB1 (Immature B Cell Peripheral Blood Human)
FCGR3A, CEACAM8, IL3RA, CD33, FUT4 (Immature Myeloid Cell Peripheral Blood Human)
CD86, PTPRC, CD83, CD209, CD14 (Immune Cell Breast Human)
MYDGF, CCL24, IL6, TSLP, CCL5, TNF, IL18 (Immune Cell Bronchus Human)
CPA3, FCGR3A, PTPRC, NKG7, TPSAB1, CD3D, MS4A1 (Immune Cell Fetal Kidney Human)
CD53, CD79A, PTPRC, NCAM1, CXCR4, CD19, FCER1G, MS4A1 (Immune Cell Ovary Human)
DLX5, SYT1, GAD2, GAD1, LHX5 (Inhibitory Neuron Brain Human)
DLX1, SST, GAD2, GAD1, NR2F2, LHX6, CCK, VIP (Inhibitory Neuron Hippocampus Human)
SOX4, GNLY, DDIT4, ID2, KLRB1, IL7R (Innate Lymphoid Cell Spleen Human)
ITGA1, NCR2, NCAM1, NCR1, KLRD1 (Innate Lymphoid Cell Tonsil Human)
NCR3, PTPRC, PTGDR2, KLRB1, GATA3, IL7R (Innate Lymphoid Cell Undefined Human)
FCGR3A, MARCKSL1, MARCO, CD14, GBP4 (Intermediate Monocyte Cell Peripheral Blood Human)
FCGR3A, CEACAM8, IL3RA, CD33, FUT4 (Intermediate Monocyte Peripheral Blood Human)
ZFHX2, ZFHX4, GAD2, GAD1, LMO3, UBA2 (Interneuron Brain Human)
SCGN, DLX2, DLX5, GAD2, GAD1 (Interneuron Cortex Human)
MOXD1, PDGFRA, NUPR1, SULT1E1, TAGLN, MRPS12, PRSS23, SFRP1 (Interstitial Cell Fetal Kidney Human)
RRM2, FOXD1, GDNF, PCLAF, TYMS (Interstitial Progenitor Cell Fetal Kidney Human)
OLFM4, MYC, SLC12A2, LGR5, RGMB (Intestinal Stem Cell Colon Epithelium Human)
SOX9, ASCL2, BMI1, CD24, EPHB2, BMPR1A, LGR5, DCLK1 (Intestinal Stem Cell Small Intestine Human)
ITGB2, FCGR2A, CD163, VSIG4, CLEC4F, CD68 (Kupffer Cell Liver Human)
IFITM10, ACOT11, IL1RAPL2, ARSJ, RNF182, ADTRP, TLL1, RCSD1 (Lake Et al.Science.Ex5 Brain Human)
PDGFRA, KIT, TRPC3, FREM1, MYH11 (Lake Et al.Science.In4 Brain Human)
MYB, PDGFD, TXK, TMEM255A, TOX, HCRTR2 (Lake Et al.Science.In5 Brain Human)
DSP, HPGD, COL24A1, STK32B, PLD1 (Lake Et al.Science.In7 Brain Human)
